Organism: Drosophila melanogaster
Source: FlyBase phenotype annotations (phenotypic class, or the anatomical structure affected)

Genes whose perturbation gives this phenotype (1):
- spdo (sanpodo): spdo<K433> PMID:9550717; spdo<G104> PMID:9550717

Phenotype: abdominal 2 dorsal bipolar neuron dbp
Any abdominal dorsal bipolar neuron dbp (FBbt:00002442) that has its soma located in some larval abdominal segment 2 (FBbt:00001749).
Identifier: FBbt:00002444
Parent terms: is a larval abdominal 2 neuron; is a abdominal dorsal bipolar neuron dbp
